PHF6 (PHD finger protein 6) (part 2 of 2)
Homo sapiens, TFLink, small- and large-scale evidence

Targets, continued:
MX2, MYB, MYBBP1A, MYBL2, MYC, MYCBP, MYCBPAP, MYCL, MYD88, MYG1, MYL11, MYL6, MYLIP, MYLK, MYO19, MYO1B, MYO1C, MYO1D, MYO5A, MYO9A, MYOZ3, MYPOP, MYRF, MYRIP, MZT2B,
N4BP2, NAA10, NAA15, NAA16, NAA25, NAA38, NAB1, NAB2, NABP1, NACAD, NACC1, NADK, NADK2, NAE1, NAGPA, NAIF1, NANOS1, NANS, NAP1L1, NAP1L4, NAPEPLD, NAPRT, NARF, NAT14, NAT9,
NBN, NBPF3, NCALD, NCAM2, NCAPD2, NCAPD3, NCAPG, NCBP1, NCBP2, NCBP2AS2, NCBP3, NCDN, NCK2, NCKAP1, NCLN, NCOA1, NCOA3, NCOA5, NCOA7, NCOR2, NCSTN, NDC80, NDE1, NDEL1, NDFIP1,
NDFIP2, NDOR1, NDRG4, NDST1, NDST2, NDST3, NDUFA10, NDUFA2, NDUFA8, NDUFAB1, NDUFAF6, NDUFB1, NDUFB2, NDUFB6, NDUFB7, NDUFC1, NDUFV1, NECTIN1, NECTIN3, NEDD1, NEDD4, NEDD4L, NEGR1, NEIL2, NEIL3,
NEK3, NEK4, NEK5, NEK6, NELFA, NELFB, NELFCD, NELL1, NEMP2, NEURL2, NF1, NF2, NFAT5, NFATC2, NFATC2IP, NFATC3, NFE2L2, NFIA, NFIB, NFIC, NFKB1, NFKB2, NFKBIA, NFKBIB, NFRKB,
NFX1, NFXL1, NFYA, NFYB, NFYC, NGDN, NGFR, NGLY1, NGRN, NHSL3, NIN, NINJ1, NIP7, NIPSNAP2, NISCH, NIT1, NIT2, NKAIN4, NKD1, NKIRAS1, NKIRAS2, NKTR, NLN, NLRX1, NME1,
NME2, NME4, NME6, NMNAT1, NMRAL1, NMT1, NNT, NOAZFP, NOB1, NOC4L, NOCT, NOL10, NOL11, NOL4L, NOL7, NOL9, NOLC1, NOM1, NOP56, NOS1AP, NOTUM, NOVA1, NPAS3, NPAT, NPC1,
NPEPPS, NPHP1, NPHP4, NPIPB2, NPL, NPLOC4, NPM1, NPM3, NPPC, NPRL2, NPRL3, NR1D1, NR1D2, NR1H3, NR2C1, NR2C2AP, NR2F1, NR2F2, NR2F6, NR3C1, NR4A1, NR4A3, NRAS, NRBP1, NRDC,
NRDE2, NREP, NRG2, NRIP1, NRIP3, NSA2, NSD1, NSD2, NSFL1C, NSL1, NSMCE1, NSMCE2, NSMCE3, NSMCE4A, NSUN3, NSUN5, NT5C2, NT5C3B, NT5DC2, NT5DC3, NT5M, NTAN1, NTHL1, NTMT1, NTPCR,
NUB1, NUBP2, NUCLEOLIN, NUDC, NUDCD3, NUDT1, NUDT14, NUDT17, NUDT18, NUDT21, NUDT4, NUDT4B, NUDT8, NUF2, NUMA1, NUMBL, NUP107, NUP160, NUP37, NUP42, NUP43, NUP54, NUP58, NUP62, NUP93,
NUSAP1, NUTF2, NYAP1, OAF, OARD1, OAT, OAZ3, OCC1, OCIAD2, ODAD3, ODC1, ODF2, OGDHL, OGFOD3, OGFR, OIP5, OLFM2, OMA1, OPRL1, ORAI1, ORAI2, ORC2, ORC5, ORC6, ORMDL1,
OSBPL10, OSBPL1A, OSBPL5, OSBPL8, OSBPL9, OSCP1, OSER1, OSGEPL1, OSR2, OST4, OSTC, OTUB2, OTUD1, OTUD7A, OTULIN, OXA1L, OXSR1, P2RX6, P3H1, P3H3, P4HB, PA2G4, PABIR1, PABPC4, PABPN1,
PACS1, PACSIN2, PACSIN3, PADI2, PAF1, PAFAH1B1, PAFAH1B2, PAICS, PAIP1, PAIP2, PAK1, PALS1, PALS2, PANK2, PANK3, PANO1, PAPSS1, PAQR3, PAQR4, PAQR8, PAQR9, PARD3B, PARD6A, PARD6B, PARD6G,
PARK7, PARM1, PARP1, PARP10, PARP12, PARP14, PARP2, PARP4, PARP6, PARP8, PARP9, PARPBP, PASK, PATZ1, PAXX, PBRM1, PBX4, PC, PCBD2, PCBP1, PCBP2, PCBP3, PCBP4, PCCB, PCDH9,
PCGF1, PCGF5, PCID2, PCIF1, PCK2, PCM1, PCMT1, PCMTD1, PCMTD2, PCNA, PCNX1, PCNX2, PCNX3, PCNX4, PCSK4, PCTP, PCYT2, PDAP1, PDCD1, PDCD2, PDCD5, PDCD6IP, PDCL3, PDE2A, PDE3B,
PDE7A, PDHB, PDHX, PDIA3, PDIA4, PDIA5, PDIA6, PDIK1L, PDK1, PDPK1, PDRG1, PDS5A, PDSS1, PDXDC1, PDXK, PDXP, PDZD8, PEDS1, PEDS1-UBE2V1, PELI2, PELI3, PELP1, PER2, PER3, PET117,
PEX2, PEX3, PEX5, PEX5L, PEX6, PFAS, PFDN2, PFDN4, PFKFB2, PFKFB3, PFKL, PFKM, PFN2, PGAM1, PGAP6, PGBD1, PGBD2, PGBD4, PGD, PGLS, PGM2, PGM2L1, PGP, PGS1, PHC1,
PHF10, PHF12, PHF14, PHF19, PHF20L1, PHF21A, PHF21B, PHF3, PHF5A, PHF7, PHKB, PHKG2, PHLDA1, PHLDA3, PHLPP1, PHLPP2, PHRF1, PHTF2, PHYKPL, PI4K2B, PI4KA, PIAS2, PIAS3, PIAS4, PICALM,
PIDD1, PIERCE1, PIF1, PIGH, PIGP, PIGQ, PIGV, PIGW, PIGX, PIGZ, PIK3AP1, PIK3C2B, PIK3CA, PIK3CB, PIK3CD, PIK3R1, PIK3R2, PIK3R4, PIKFYVE, PIMREG, PINX1, PIP4K2A, PIP4K2B, PIP5K1B, PIP5K1C,
PIPOX, PITHD1, PITPNA, PITPNC1, PITPNM2, PIWIL4, PJVK, PKD1, PKD2L2, PKMYT1, PKN2, PKP4, PLA2G4C, PLAG1, PLAGL1, PLAGL2, PLCB1, PLCD3, PLCG1, PLCG2, PLCL1, PLCXD2, PLD2, PLD3, PLD6,
PLEC, PLEKHA5, PLEKHA7, PLEKHA8, PLEKHB2, PLEKHG2, PLEKHG5, PLEKHJ1, PLEKHM2, PLEKHM3, PLEKHO1, PLEKHO2, PLK3, PLK4, PLPP4, PLPPR2, PLXDC1, PLXNB1, PLXNB2, PLXND1, PMEL, PMPCA, PMS1, PNKD, PNMA1,
PNO1, PNPLA2, PNPLA3, PNRC1, POC1A, PODXL, POFUT1, POFUT3, POGLUT1, POGLUT2, POLA2, POLB, POLD1, POLD2, POLD3, POLD4, POLE3, POLG, POLH, POLK, POLM, POLR1B, POLR1D, POLR1E, POLR2C,
POLR2E, POLR2H, POLR2M, POLR3A, POLR3C, POLR3E, POLR3F, POLR3G, POLR3K, POMGNT1, POMGNT2, POMK, POMT1, POMT2, POP1, POP4, POP5, POPDC1, POR, POU2F2, POU2F3, POU3F1, POU6F1, PPA1, PPARD,
PPAT, PPCDC, PPCS, PPFIA3, PPHLN1, PPID, PPIL6, PPIP5K2, PPM1A, PPM1D, PPM1F, PPM1H, PPM1J, PPM1L, PPM1M, PPP1CA, PPP1CB, PPP1CC, PPP1R10, PPP1R13B, PPP1R15A, PPP1R16B, PPP1R2, PPP1R3B, PPP1R7,
PPP1R8, PPP2R1A, PPP2R2A, PPP2R2D, PPP2R3B, PPP2R5C, PPP3CA, PPP3CC, PPP3R1, PPP4C, PPP4R1, PPP4R2, PPP5C, PPP5D1P, PPP6R1, PPP6R2, PPT2, PRAME, PRDM11, PRDM2, PRDM4, PRDX1, PREB, PRELID1, PRELID3B,
PREP, PREPL, PREX2, PRICKLE1, PRICKLE4, PRIM1, PRKAA1, PRKAB2, PRKACA, PRKACB, PRKAG2, PRKAR1A, PRKAR2A, PRKAR2B, PRKCA, PRKCB, PRKCE, PRKCQ, PRKCSH, PRKCZ, PRKDC, PRKRA, PRMT2IP, PRMT5, PROS1,
PROSER1, PRPF18, PRPF19, PRPF31, PRPF4, PRPF40B, PRPH, PRPSAP1, PRR3, PRR36, PRR7, PRRC1, PRRC2B, PRRT1, PRRT4, PRSS27, PRTFDC1, PRTG, PRXL2A, PSAP, PSCA, PSD, PSIP1, PSMA1, PSMA3,
PSMA4, PSMA7, PSMB10, PSMB9, PSMC2, PSMD11, PSMD12, PSMD3, PSMD5, PSMD6, PSMD7, PSME4, PSMF1, PSMG1, PSMG2, PSMG3, PSPH, PTAR1, PTBP3, PTDSS1, PTDSS2, PTEN, PTGES2, PTK6, PTOV1,
PTP4A2, PTP4A3, PTPDC1, PTPN11, PTPN18, PTPN2, PTPN21, PTPN23, PTPN4, PTPRA, PTPRD, PTPRS, PTPRU, PTRH1, PTRHD1, PUDP, PURA, PURB, PURG, PUS7L, PUSL1, PWWP2A, PWWP3A, PXDN, PXK,
PXN, PXT1, PXYLP1, PYCR1, PYGO1, QARS1, QDPR, QRICH1, QSER1, QSOX1, QTMAN, R3HCC1, R3HDM2, R3HDM4, RAB10, RAB11B, RAB11FIP1, RAB11FIP3, RAB11FIP4, RAB11FIP5, RAB12, RAB15, RAB18, RAB1B, RAB22A,
RAB23, RAB24, RAB27A, RAB28, RAB31, RAB33B, RAB35, RAB37, RAB3IP, RAB40C, RAB43, RAB4B, RAB5A, RAB5B, RAB5IF, RAB6A, RAB6B, RAB7A, RAB8A, RAB8B, RABEP1, RABEP2, RABGAP1L, RABGGTA, RABL2A,
RABL2B, RABL6, RAC3, RAD1, RAD17, RAD23A, RAD50, RAD51D, RAD54L, RAD9A, RAD9B, RAF1, RAG1, RAI1, RALA, RALBP1, RALGAPA2, RALGAPB, RALGDS, RALGPS1, RANBP1, RANBP3, RANBP9, RAP1GAP2, RAP2B,
RAPGEF1, RAPGEF2, RAPGEF5, RAPGEF6, RAPH1, RASA2, RASD1, RASD2, RASGEF1A, RASGEF1B, RASGEF1C, RASGRP2, RASIP1, RASL10B, RASL11B, RASSF3, RASSF7, RAVER1, RAVER2, RB1CC1, RBBP4, RBBP8, RBCK1, RBFA, RBFOX2,
RBIS, RBKS, RBL1, RBL2, RBM11, RBM12, RBM15, RBM17, RBM18, RBM38, RBM4, RBM42, RBM6, RBMS1, RBPJ, RBPMS2, RBSN, RBX1, RC3H1, RCAN1, RCC2, RCCD1, RCE1, RCN1, RCOR3,
RDH10, RDH11, RDM1, RDX, REEP1, REEP2, REEP4, REEP6, REL, RELA, RELB, RELT, REPIN1, REPS1, RER1, RERG, RESF1, RETREG1, RETREG2, RETREG3, REV1, REV3L, REXO1, RFC1, RFFL,
RFK, RFLNA, RFT1, RFWD3, RFX1, RFX2, RFX3, RFX7, RFXANK, RGCC, RGL2, RGMA, RGPD8, RGS19, RGS5, RGS9, RGS9BP, RHBDD2, RHBDD3, RHBDF2, RHNO1, RHOBTB2, RHOBTB3, RHOC, RHOF,
RHOG, RHOQ, RHOT1, RHOT2, RHPN1, RIC1, RIC8A, RICTOR, RIDA, RIF1, RIMKLA, RIMOC1, RING1, RINL, RIOK1, RIOK2, RLF, RLIG1, RMC1, RMI1, RMND1, RMND5A, RMND5B, RNASE4, RNASEH1,
RND2, RNF103, RNF114, RNF115, RNF123, RNF126, RNF13, RNF130, RNF138, RNF14, RNF141, RNF144A, RNF146, RNF152, RNF167, RNF170, RNF187, RNF19A, RNF19B, RNF220, RNF227, RNF24, RNF25, RNF32, RNF34,
RNF38, RNF6, RNFT2, RNGTT, RNH1, RNMT, RNPEP, RNPS1, RO60, ROBO1, ROBO3, ROCK2, ROGDI, ROM1, RP9, RPA1, RPAP3, RPGRIP1, RPH3AL, RPL10A, RPL11, RPL13, RPL15, RPL22, RPL26,
RPL35, RPL36, RPL5, RPL6, RPL7, RPL7L1, RPL9, RPLP0, RPN1, RPRD1A, RPRD1B, RPRD2, RPRML, RPS11, RPS16, RPS20, RPS21, RPS23, RPS29, RPS3, RPS4X, RPS6KA1, RPS6KA4, RPS6KA5, RPS6KB1,
RPS6KB2, RPUSD1, RRAS2, RRM1, RRM2B, RRN3, RRP1, RRP12, RRP15, RRP36, RRP8, RSAD1, RSAD2, RSBN1L, RSL1D1, RSRP1, RTKN2, RTL10, RTN3, RTN4R, RTN4RL2, RUBCN, RUFY1, RUFY2, RUNX2,
RUNX3, RUSC2, RUVBL1, RWDD1, RWDD3, RWDD4, RYBP, RYK, S100A10, S100PBP, S1PR1, S1PR2, SAC3D1, SACK1D, SALL2, SAMD13, SAMD4B, SAMD8, SAMM50, SAMTOR, SANBR, SAP18, SAP30L, SAR1A, SARDH,
SARS2, SATB1, SAXO1, SAYSD1, SBF2, SBK1, SBNO1, SCAF4, SCAF8, SCAMP1, SCAMP2, SCAMP3, SCARB1, SCFD1, SCLT1, SCLY, SCML1, SCN1B, SCN8A, SCNN1G, SCO2, SCP2, SCRT1, SCUBE2, SCYL1,
SDCBP, SDE2, SDF4, SDHAF2, SDHAF3, SDHAF4, SDHD, SDK1, SDK2, SEC14L2, SEC22A, SEC22C, SEC23B, SEC24B, SEC24D, SEC31A, SEC61A1, SEC61A2, SEC61B, SEC61G, SEC62, SECISBP2, SEH1L, SEL1L3, SELENOI,
SELENOM, SELENOS, SELENOT, SELENOW, SEMA3F, SEMA4D, SEMA4F, SEMA7A, SENP1, SENP3, SENP8, SEPTIN11, SEPTIN2, SEPTIN3, SEPTIN4, SEPTIN5, SEPTIN8, SEPTIN9, SERGEF, SERINC5, SERP1, SERPINE2, SERTAD1, SERTAD2, SESN1,
SESTD1, SET, SETD1B, SETD2, SETD4, SETD5, SETD7, SETMAR, SETX, SEZ6, SEZ6L2, SF1, SF3A1, SF3A2, SF3B2, SF3B3, SF3B6, SFI1, SFMBT1, SFRP5, SFT2D2, SFT2D3, SFTA2, SFXN1, SFXN5,
SGK3, SGMS1, SGO2, SGPP1, SGSM2, SGTB, SH2B1, SH2D6, SH2D7, SH3BGR, SH3BGRL3, SH3BP5, SH3GL1, SH3GL2, SH3GL3, SH3GLB1, SH3GLB2, SH3KBP1, SH3PXD2B, SH3TC1, SH3YL1, SHANK3, SHCBP1, SHISA5, SHLD2,
SHMT1, SHMT2, SHOC2, SIGIRR, SIGMAR1, SIKE1, SIL1, SIMC1, SINHCAF, SIPA1, SIPA1L1, SIRAL2, SIRT1, SIRT2, SIRT5, SIRT7, SKI, SKIDA1, SKIL, SKP1, SLBP, SLC10A7, SLC11A2, SLC12A5, SLC12A6,
SLC12A9, SLC16A1, SLC16A10, SLC16A3, SLC16A6, SLC16A7, SLC17A7, SLC1A4, SLC20A2, SLC22A23, SLC22A31, SLC22A5, SLC23A1, SLC24A1, SLC25A1, SLC25A10, SLC25A11, SLC25A12, SLC25A15, SLC25A22, SLC25A23, SLC25A24, SLC25A25, SLC25A28, SLC25A29,
SLC25A3, SLC25A32, SLC25A33, SLC25A36, SLC25A39, SLC25A4, SLC25A40, SLC26A6, SLC27A4, SLC29A2, SLC2A11, SLC2A4, SLC2A6, SLC2A8, SLC30A1, SLC30A4, SLC30A5, SLC30A7, SLC33A1, SLC33A2, SLC35A2, SLC35A4, SLC35B1, SLC35C1, SLC35D1,
SLC35E4, SLC35F5, SLC37A1, SLC38A12, SLC38A5, SLC38A6, SLC38A9, SLC39A10, SLC39A13, SLC39A14, SLC3A2, SLC41A2, SLC41A3, SLC43A1, SLC43A3, SLC44A1, SLC46A3, SLC48A1, SLC4A11, SLC4A1AP, SLC4A2, SLC4A4, SLC4A7, SLC4A8, SLC50A1,
SLC5A3, SLC66A1, SLC66A2, SLC67A2, SLC6A6, SLC75A1, SLC7A5, SLC9A1, SLC9A7, SLC9D1, SLCO3A1, SLF2, SLFN11, SLK, SLMAP, SLTM, SLX4, SLX9, SMAD1, SMAD2, SMAD4, SMAD7, SMAGP, SMAP1, SMAP2,
SMARCA4, SMARCC1, SMARCC2, SMARCD1, SMARCD2, SMARCD3, SMC3, SMC5, SMC6, SMCO4, SMDT1, SMG5, SMG6, SMG7, SMIM12, SMIM14, SMIM15, SMIM19, SMIM8, SMKR1, SMNDC1, SMO, SMPD2, SMPD4, SMTN,
SMUG1, SMURF2, SMYD2, SMYD3, SMYD4, SMYD5, SNAI3, SNAP29, SNAP47, SNAPC3, SNAPC4, SNED1, SNRK, SNRNP200, SNRNP25, SNRNP70, SNRPA1, SNRPE, SNRPG, SNTB2, SNX11, SNX18, SNX19, SNX24, SNX25,
SNX27, SNX29, SNX3, SNX30, SNX33, SNX5, SNX6, SNX8, SOAT1, SOCS3, SOCS4, SOCS7, SOD2, SORT1, SOS2, SOX12, SOX7, SP3, SPAG4, SPATA2, SPATA20, SPATA7, SPATS2, SPC25, SPCS1,
SPECC1, SPECC1L, SPEN, SPESP1, SPG21, SPG7, SPHK1, SPIDR, SPINDOC, SPIRE1, SPIRE2, SPMIP4, SPNS2, SPPL2B, SPRED1, SPRING, SPRTN, SPRY2, SPSB2, SPSB3, SPSB4, SPTBN4, SPTSSA, SRCAP, SRCIN1,
SRD5A3, SRF, SRFBP1, SRGAP3, SRI, SRM, SRPRA, SRR, SRRD, SRRM1, SRRM3, SRSF1, SRSF10, SRSF11, SRSF4, SRSF5, SS18L1, SS18L2, SSBP2, SSBP3, SSC4D, SSH1, SSH2, SSNA1, SSR3,
SSRP1, SSU72, ST18, ST20, ST3GAL2, ST3GAL4, ST3GAL5, ST6GALNAC6, ST7, ST8SIA6, STAG1, STAMBPL1, STAP2, STARD10, STARD4, STARD7, STAT1, STAT5B, STAU1, STAU2, STEAP1B, STIM1, STIM2, STIMATE, STIMATE-MUSTN1,
STIP1, STK16, STK17A, STK17B, STK24, STK25, STK32C, STK35, STK36, STK38L, STMN1, STMN3, STMP1, STOM, STOML2, STON2, STRBP, STRIP2, STT3B, STX10, STX12, STX16, STX17, STX1A, STX1B,
STX4, STXBP1, STYXL1, SUB1, SUCLA2, SUCLG1, SUCO, SUFU, SUGCT, SUGP2, SUMO2, SUN1, SUPT20H, SUPT3H, SUPT4H1, SUPT5H, SUPT7L, SUPV3L1, SURF6, SUSD3, SUSD6, SUV39H2, SYCE2, SYMPK, SYNCRIP,
SYNE2, SYNGAP1, SYNGR2, SYNJ1, SYNM, SYNPO, SYPL1, SYT3, SYT7, SYTL1, SYTL2, SZRD1, TAB2, TACC3, TADA1, TADA2B, TADA3, TAF10, TAF15, TAF1B, TAF1C, TAF1D, TAF3, TAF4, TAF4B,
TAF6, TAF6L, TAF8, TAF9, TAFA2, TAMALIN, TANGO2, TAOK1, TAOK2, TARBP2, TARDBP, TARS1, TAS1R1, TASOR, TATDN2, TATDN3, TAX1BP1, TBC1D10B, TBC1D13, TBC1D14, TBC1D17, TBC1D19, TBC1D2, TBC1D20, TBC1D22A,
TBC1D2B, TBC1D5, TBC1D7, TBC1D8, TBC1D9, TBC1D9B, TBCEL, TBCK, TBL3, TBX6, TBXAS1, TCF12, TCF19, TCF20, TCF24, TCF25, TCF3, TCF7, TCF7L1, TCF7L2, TCFL5, TCHP, TCOF1, TCP11L1, TDP1,
TDP2, TDRD7, TEAD3, TEAD4, TECPR1, TEF, TELO2, TEP1, TERF2, TERF2IP, TERT, TESC, TESK1, TEX22, TEX261, TEX264, TEX38, TEX9, TF, TFB2M, TFDP1, TFEB, TFG, TFIP11, TFPT,
TGIF2, TGIF2-RAB5IF, TGS1, THAP11, THAP2, THAP8, THBS1, THOC1, THOC6, THOP1, THSD4, THUMPD1, THUMPD3, TIAL1, TIAM1, TICAM1, TIGAR, TIGD2, TIGD5, TIGD6, TIMM13, TIMM17A, TIMM21, TIMM22, TIMM29,
TIMM44, TIMM8B, TIMMDC1, TIPE1, TIPIN, TIPRL, TK2, TLCD3B, TLCD4, TLCD4-RWDD3, TLCD5, TLDC2, TLE2, TLE3, TLK1, TLK2, TLN1, TLR5, TM6SF1, TM9SF3, TM9SF4, TMA16, TMBIM6, TMCO4, TMED1,
TMED9, TMEM101, TMEM106B, TMEM106C, TMEM121, TMEM121B, TMEM123, TMEM127, TMEM128, TMEM129, TMEM131, TMEM131L, TMEM132A, TMEM132B, TMEM141, TMEM145, TMEM147, TMEM14A, TMEM14C, TMEM151B, TMEM158, TMEM168, TMEM170A, TMEM170B, TMEM175,
TMEM177, TMEM18, TMEM182, TMEM203, TMEM219, TMEM223, TMEM237, TMEM242, TMEM245, TMEM248, TMEM25, TMEM253, TMEM259, TMEM260, TMEM263, TMEM267, TMEM268, TMEM272, TMEM38B, TMEM39A, TMEM39B, TMEM41B, TMEM44, TMEM50B, TMEM52,
TMEM54, TMEM60, TMEM68, TMEM70, TMEM74B, TMEM79, TMEM80, TMEM86A, TMEM9B, TMOD2, TMPPE, TMTC2, TMX2, TMX4, TNFAIP1, TNFAIP3, TNFRSF10A, TNFRSF11B, TNIK, TNIP1, TNIP2, TNK2, TNNI2, TNPO2, TNRC6A,
TNRC6B, TNRC6C, TNS2, TOB2, TOLLIP, TOMM22, TOMM34, TONSL, TOP3B, TOP6BL, TOPBP1, TOR1AIP1, TOR2A, TP53, TP53BP2, TP53I11, TP53INP2, TP53RK, TPCN1, TPD52, TPGS2, TPI1, TPM1, TPM2, TPM3,
TPPP, TPRA1, TPRG1L, TPST2, TRABD, TRABD2B, TRADD, TRAF2, TRAF3, TRAF5, TRAF6, TRAF7, TRAM1, TRAM2, TRAPPC10, TRAPPC11, TRAPPC12, TRAPPC3, TRAPPC5, TRAPPC6B, TRAPPC9, TRDMT1, TREX1, TRIB2, TRIB3,
TRIM11, TRIM24, TRIM26, TRIM3, TRIM33, TRIM37, TRIM39, TRIM44, TRIM46, TRIM52, TRIM65, TRIM8, TRIOBP, TRIP12, TRIP13, TRMT1, TRMT2A, TRMT44, TRMT5, TRMT61A, TRMU, TRNAU1AP, TRNP1, TROAP, TRPC1,
TRPC4AP, TRPM1, TRPM2, TRUB2, TSC2, TSEN15, TSEN2, TSEN34, TSGA10, TSLIG1, TSLIG3C, TSN, TSNARE1, TSPAN10, TSPAN15, TSPAN2, TSPAN3, TSPAN9, TSPYL1, TSR1, TSSK3, TST, TSTD2, TTBK2, TTC16,
TTC19, TTC28, TTC29, TTC3, TTC32, TTC33, TTC39A, TTC39B, TTC4, TTC7B, TTC8, TTC9C, TTF2, TTI1, TTK, TTL, TTLL1, TTLL11, TTLL12, TTLL6, TTPAL, TTYH3, TUBA4A, TUBB2A, TUBB4B,
TUBD1, TUBG1, TUBG2, TUBGCP2, TUBGCP3, TUBGCP4, TUBGCP6, TULP3, TUSC2, TUT1, TUT4, TUT7, TWNK, TWSG1, TXLNA, TXNDC11, TXNDC15, TXNDC16, TXNDC17, TXNDC5, TXNDC9, TXNL4A, TXNRD2, TXNRD3, TYMS,
TYRO3, U2SURP, UAP1, UBA2, UBA52, UBAC1, UBAC2, UBAP2L, UBC, UBE2B, UBE2D2, UBE2D3, UBE2D4, UBE2E3, UBE2F, UBE2F-SCLY, UBE2G1, UBE2G2, UBE2K, UBE2L5, UBE2N, UBE2O, UBE2R2, UBE2V1, UBE2V2,
UBE2W, UBE3B, UBE3C, UBL5, UBL7, UBLCP1, UBOX5, UBP1, UBR1, UBR3, UBR4, UBTD1, UBXN4, UBXN7, UCHL5, UCK1, UCKL1, UCP2, UFSP2, UGDH, UGGT1, UGP2, UHMK1, UHRF1, UHRF2,
UIMC1, UMPS, UNC119B, UNC13B, UNC45A, UNC50, UNC5A, UNC5B, UNC79, UNC93B1, UNKL, UPF1, UPF3A, UPP1, UQCC4, UQCC5, UQCC6, UQCR11, UQCRC1, URB1, URGCP, UROD, USB1, USF3, USHBP1,
USP12, USP13, USP14, USP15, USP18, USP19, USP20, USP22, USP24, USP25, USP28, USP3, USP31, USP34, USP35, USP36, USP37, USP39, USP4, USP42, USP43, USP47, USP6NL, USP7, USPL1,
UTP18, UTP4, VAMP5, VAMP8, VANGL1, VAPA, VAPB, VARS1, VARS2, VASH1, VAT1, VAV1, VAV2, VAV3, VCF1, VCL, VCP, VDAC1, VDAC2, VDAC3, VEGFB, VEPH1, VEZF1, VGLL4, VIRMA,
VKORC1, VKORC1L1, VOPP1, VPS13A, VPS13C, VPS13D, VPS18, VPS26A, VPS26B, VPS26C, VPS28, VPS29, VPS35, VPS36, VPS37B, VPS37C, VPS37D, VPS45, VPS4A, VPS4B, VPS51, VPS54, VPS72, VPS9D1, VRK1,
VRK3, VRTN, VSIG10, VSIG10L, VSTM4, VTI1A, VWA8, WAPL, WASF2, WASF3, WASHC5, WASL, WBP1, WDHD1, WDR1, WDR11, WDR17, WDR20, WDR24, WDR37, WDR45B, WDR48, WDR5, WDR53, WDR54,
WDR59, WDR62, WDR70, WDR73, WDR77, WDR81, WDR82, WDR83, WDR91, WDTC1, WHAMM, WIPF1, WIPF2, WIPI2, WIZ, WNT10A, WNT5A, WNT5B, WRAP53, WRN, WRNIP1, WSB1, WWOX, WWP1, WWP2,
XKR5, XPA, XPO4, XPO5, XPO6, XPO7, XPOT, XRCC1, XRCC2, XRCC3, XRCC5, XTBD1, XYLT2, YAE1, YAF2, YAP1, YARS1, YBX1, YBX2, YDJC, YEATS2, YIF1A, YIPF2, YJU2B, YKT6,
YLPM1, YOD1, YPEL1, YPEL2, YTHDF1, YTHDF3, YWHAB, YWHAE, YWHAG, YWHAH, YWHAQ, YY1, ZBED4, ZBED5, ZBTB1, ZBTB11, ZBTB12, ZBTB14, ZBTB18, ZBTB24, ZBTB25, ZBTB26, ZBTB34, ZBTB35, ZBTB37,
ZBTB39, ZBTB44, ZBTB45, ZBTB46, ZBTB48, ZBTB7A, ZBTB7C, ZC3H14, ZC3H15, ZC3H18, ZC3HAV1L, ZCCHC14, ZCCHC2, ZCCHC4, ZCWPW1, ZCWPW2, ZDHHC12, ZDHHC14, ZDHHC16, ZDHHC23, ZDHHC5, ZDHHC6, ZDHHC8, ZEB1, ZER1,
ZFAND2B, ZFAND3, ZFAND5, ZFAND6, ZFC3H1, ZFP1, ZFP64, ZFP69B, ZFP82, ZFPL1, ZFYVE21, ZFYVE9, ZHX1, ZHX1-C8orf76, ZHX3, ZKSCAN2, ZMAT3, ZMIZ2, ZMYND10, ZMYND11, ZMYND12, ZMYND15, ZMYND19, ZNF107, ZNF12,
ZNF142, ZNF143, ZNF174, ZNF177, ZNF18, ZNF184, ZNF19, ZNF212, ZNF213, ZNF23, ZNF232, ZNF250, ZNF26, ZNF260, ZNF276, ZNF280B, ZNF280D, ZNF287, ZNF3, ZNF304, ZNF316, ZNF319, ZNF32, ZNF329, ZNF331,
ZNF333, ZNF337, ZNF346, ZNF354A, ZNF354B, ZNF354C, ZNF362, ZNF384, ZNF385A, ZNF395, ZNF398, ZNF410, ZNF419, ZNF420, ZNF425, ZNF436, ZNF438, ZNF446, ZNF467, ZNF473, ZNF483, ZNF487, ZNF500, ZNF511, ZNF511-PRAP1,
ZNF512B, ZNF513, ZNF514, ZNF516, ZNF517, ZNF518A, ZNF518B, ZNF521, ZNF524, ZNF527, ZNF554, ZNF555, ZNF558, ZNF559, ZNF574, ZNF575, ZNF579, ZNF580, ZNF581, ZNF589, ZNF592, ZNF594, ZNF606, ZNF609, ZNF618,
ZNF623, ZNF627, ZNF639, ZNF641, ZNF644, ZNF646, ZNF652, ZNF655, ZNF664, ZNF668, ZNF669, ZNF672, ZNF692, ZNF696, ZNF7, ZNF70, ZNF703, ZNF710, ZNF74, ZNF746, ZNF747, ZNF76, ZNF764, ZNF768, ZNF77,
ZNF771, ZNF782, ZNF783, ZNF786, ZNF821, ZNF83, ZNF839, ZNF852, ZNF860, ZNHIT3, ZNRF1, ZNRF2, ZNRF3, ZP3, ZRANB3, ZSCAN18, ZSCAN29, ZSCAN32, ZSCAN5A, ZSWIM3, ZSWIM4, ZSWIM5, ZSWIM7, ZSWIM8, ZWINT,
ZXDC, ZYG11B, ZYX, ZZZ3
